hsa-miR-1234
Homo sapiens, Harmonizome dataset TargetScan Predicted Conserved microRNA Targets

microRNA 1234. microRNAs (miRNAs) are short (20-24 nt) non-coding RNAs that are involved in post-transcriptional regulation of gene expression in multicellular organisms by affecting both the stability and translation of mRNAs. miRNAs are transcribed by RNA polymerase II as part of capped and polyadenylated primary transcripts (pri-miRNAs) that can be either protein-coding or non-coding. The primary transcript is cleaved by the Drosha ribonuclease III enzyme to produce an approximately 70-nt stem-loop precursor miRNA (pre-miRNA), which is further cleaved by the cytoplasmic Dicer ribonuclease to generate the mature miRNA and antisense miRNA star (miRNA*) products. The mature miRNA is incorporated into a RNA-induced silencing complex (RISC), which recognizes target mRNAs through imperfect base pairing with the miRNA and most commonly results in translational inhibition or destabilization of the target mRNA. The RefSeq represents the predicted microRNA stem-loop. [provided by RefSeq, Sep 2009] (NCBI Entrez Gene Database, 100302196)

Link: http://www.targetscan.org/cgi-bin/targetscan/vert_70/targetscan.cgi?mirg=hsa-miR-1234
Set type: microRNA
Association: target gene-microRNA associations predicted using conserved miRNA seed sequences
Measurement: association by computational motif search

Genes (18):
SEMA3B, ZC3H4, SCN8A, INAVA, DAB2IP, MSI1, GSE1, SERTAD3, CREB3L2, NDOR1, PAK6, MYO1C, SYPL2, LSM12, SOX12, PTMS, SDC3, NACC2
